# NONHSAG043282

Organism: Homo sapiens
Source: miEAA, NPInter precursor

microRNAs (2):
hsa-mir-181c, hsa-mir-181d
